# UUCUAUU

Organism: Homo sapiens
Source: miEAA, miRBase Seed family mature

microRNAs (1):
- hsa-miR-4482-3p
